p38 MAPK pathway Homo sapiens P05918
Homo sapiens, Enrichr library Panther 2016

Set type: genes taking part in a curated pathway
Resource: http://www.pantherdb.org/pathway/

Genes (32):
DUSP10 EIF4E EIF4EBP1 ELK1 GADD45A HSPB1 IL1R1 LOC101930123 MAP2K4 MAP2K6 MAP3K10 MAP3K4 MAP3K5 MAP3K7 MAPK11 MAPK12 MAPK13 MAPK14 MAPKAPK2 MAPKAPK3 MEF2B MEF2C MEF2D MKNK1 MKNK2
RPS6KA4 RPS6KA5 SPPL2B SRF TAB1 TAB2 TRAF6
